GOBP_NEGATIVE_REGULATION_OF_CYTOPLASMIC_TRANSLATION
Homo sapiens, MSigDB 2026.2.Hs, GO biological process

negative regulation of cytoplasmic translation

Exact source: GO:2000766

Members (16):
- ALKBH3 (alkB homolog 3, alpha-ketoglutarate dependent dioxygenase)
- CPEB1 (cytoplasmic polyadenylation element binding protein 1)
- CPEB2 (cytoplasmic polyadenylation element binding protein 2)
- CPEB3 (cytoplasmic polyadenylation element binding protein 3)
- CPEB4 (cytoplasmic polyadenylation element binding protein 4)
- DAP (death associated protein)
- DAPL1 (death associated protein like 1)
- EIF2AK2 (eukaryotic translation initiation factor 2 alpha kinase 2)
- FMR1 (fragile X messenger ribonucleoprotein 1)
- HABP4 (hyaluronan binding protein 4)
- HTATIP2 (HIV-1 Tat interactive protein 2)
- NMNAT2 (nicotinamide nucleotide adenylyltransferase 2)
- PARP16 (poly(ADP-ribose) polymerase family member 16)
- RBM24 (RNA binding motif protein 24)
- SERBP1 (SERPINE1 mRNA binding protein 1)
- UNK (unk zinc finger)
